Relations of Homo sapiens AJAP1 in curated interaction databases, through Pathway Commons

AJAP1 interacts with CDH1 (BioGRID/HPRD) [PMID 14595118]; CTNNB1 (BioGRID/HPRD) [PMID 14595118]; MBD2 (BIND) [PMID 14633992]; MYC (IntAct) [PMID 21150319].